Organism: Sus scrofa
Source: Gene Ontology annotations
Aspect: biological process
Evidence codes: IBA biological aspect of ancestor; IEA electronic annotation

Genes annotated directly (1):
- HPSE (heparanase): involved in, IBA; IEA

Further genes annotated to more specific terms (5):
NPR2, NDNF, CD34, VEGFA, KDR

GO term: angiogenesis involved in wound healing
Blood vessel formation when new vessels emerge from the proliferation of pre-existing blood vessels and contribute to the series of events that restore integrity to a damaged tissue, following an injury.
Identifier: GO:0060055
Parent terms: is a angiogenesis; part of wound healing
Child terms with annotated genes: vascular wound healing (6)
